# SST+ NMU+ Layer 2-3 GABAergic Neuron CL0000617

Organism: Homo sapiens
Source: Enrichr library Azimuth Cell Types 2021
Set type: marker genes of a cell type
Resource: https://azimuth.hubmapconsortium.org/

Genes (10):
- NOS1 (nitric oxide synthase 1)
- SOX6 (SRY-box transcription factor 6)
- SST (somatostatin)
- MYO5B (myosin VB)
- ERBB4 (erb-b2 receptor tyrosine kinase 4)
- NXPH1 (neurexophilin 1)
- NMU (neuromedin U)
- MYO16 (myosin XVI)
- PIEZO2 (piezo type mechanosensitive ion channel component 2)
- TAFA2 (TAFA chemokine like family member 2)
